# BL4805 (UBE4B)

Organism: Homo sapiens
Source: Harmonizome dataset NURSA Protein Complexes
Set type: protein complex
Association: protein-protein complex associations by identification of protein in complex recovered using IP-MS
Measurement: protein complex by immuno-precipitation followed by mass spectrometry

Genes (336):
ACLY, ACTB, ACTC1, ACTN4, ALDOA, ANAPC7, ANLN, ANP32A, ANXA1, ANXA2, AP2B1, API5, ASNS, B3GLCT, BUB3, C19orf47, C4B, CAND1, CAT, CCAR1, CCAR2, CCT2, CCT3, CCT4, CCT5,
CCT6A, CCT7, CCT8, CDC42EP4, CHD4, CIRBP, CKAP5, CLASP1, CLASP2, CLIC1, CLINT1, CLTC, CNOT1, CNOT12, COPB1, CSE1L, CSTA, CTTN, CUL4A, DCD, DDB1, DDIT4, DDX1, DDX17, DDX21,
DDX23, DDX3X, DDX3Y, DDX46, DDX5, DDX50, DDX52, DHX15, DHX38, DHX9, DIDO1, DNM2, DSG1, DSP, EBNA1BP2, EEF1A1, EEF1A2, EEF1D, EEF1G, EEF2, EFTUD2, EIF2S1, EIF3L, EIF4A2, EIF4A3,
EIF4B, EIF4G1, ELAVL1, ENO1, EPRS1, EVC, FASN, FEN1, FLNA, FLNB, FLYWCH2, FNBP4, FUBP1, GANAB, GAPDH, GCN1, GFOD1, GFOD2, GPI, GTF2I, GTF3C1, GTF3C2, H1-1, H2AC8, H2BC10,
HCFC1, HDAC1, HDAC2, HDGF, HDLBP, HMGCS1, HNRNPA1, HNRNPA2B1, HNRNPAB, HNRNPD, HNRNPK, HNRNPM, HNRNPR, HNRNPU, HRNR, HSP90AA1, HSP90AB1, HSP90B1, HSPA1B, HSPA1L, HSPA5, HSPA6, HSPA8, HSPB1, HSPD1,
IAH1, ILF2, ILF3, INTS1, IPO7, IQGAP1, KHDRBS1, KHSRP, KIF1A, KIF1C, KIF23, KPNB1, LDHA, LDHB, LMNA, MAD1L1, MAP2K2, MAP4, MARS1, MATR3, MCM7, MDC1, MKI67, MOB1A, MSH2,
MSH6, MSN, MTA2, MTREX, NACA, NANS, NAT10, NDRG1, NIBAN2, NKIRAS2, NME1, NOLC1, NONO, NOP2, NOP58, NPEPPS, NPM1, NSUN2, NUCLEOLIN, NUDC, NUDT21, NUMA1, PARP1, PBRM1, PCBP1,
PCBP2, PCID2, PDCD11, PDIA4, PDS5A, PEBP1, PFKM, PFKP, PFN1, PGAM1, PGK1, PHGDH, PKM, PKP1, POLDIP3, PPIA, PPIB, PPM1M, PPP2R1A, PRDX1, PRDX2, PRDX6, PRKDC, PRMT5, PRPF19,
PRPF4, PRPF8, PRRC2C, PSMA2, PSMB2, PSMB3, PSMC6, PSME3, PTBP1, PTMA, PUF60, PYGL, QPRT, RAB11FIP4, RAB33B, RACGAP1, RAD50, RALGAPA1, RALGAPA2, RALGAPB, RAN, RANBP2, RAVER1, RBM14, RBM15,
RBM25, RBM39, RBMXL1, RCN1, RFC1, RFC2, RFC3, RFC4, RIF1, RPL10A, RPL13, RPL15, RPL17P39, RPL19, RPL6, RPL7, RPL7A, RPL8, RPLP0, RPLP2, RPRD2, RPS18, RPS2, RPS27A, RPS4Y1,
RPS8, RRM2, RTRAF, RUVBL2, S100A9, SCAF11, SEC16A, SEPHS1, SEPTIN2, SEPTIN9, SET, SF3A1, SF3A2, SF3A3, SF3B1, SF3B2, SF3B3, SF3B5, SFPQ, SKIC8, SLC4A1AP, SLTM, SMARCA4, SMARCA5, SMARCC2,
SMC1A, SMC3, SMN1, SNRNP200, SNRPA1, SNRPB2, SNRPD1, SNRPD2, SNRPD3, SNRPF, SNRPN, SOD1, SPTAN1, STAG2, SYNE1, TAGLN2, TAGLN3, TARDBP, TBL1XR1, TCOF1, TCP1, TFCP2, TIA1, TIMM44, TKT,
TLN1, TOP1, TOP2A, TOP2B, TPI1, TPR, TRIM21, TRIM28, TRIP13, TUBA1B, TUBA3E, TUBA4A, TUBB, TUBB4B, TXNRD1, U2AF1, U2AF2, U2SURP, UBA1, UBAP2L, UBE4B, UBL7, UBP1, USP39, VARS1,
VCL, VCP, VIM, WDR5, WRNIP1, XPO1, XPOT, XRCC6, YWHAB, YWHAE, YWHAZ
